Regulon: DREB2 binding targets
Species: Arabidopsis thaliana
Database: Plant Cistrome DAP-seq (O'Malley et al. 2016)
Family: AP2EREBP
GEO sample: GSM1925080
Assay: DAP-seq on native, methylated leaf genomic DNA
Peaks: 2345
Target rule: peak summit from 1,000 bp upstream to 200 bp downstream of the gene start

Genes with a peak near their start (696):
emb2742, AT5G45910, IAGLU, GSTT3, AT5G22090, AT1G06960, AT5G62130, AT2G34910, FRL1, SPA2, AT5G39940, AT1G64500, AT1G73810, AT5G11930, ZAT6, AT3G23840, GAMT2, ABO5, LTI30, EYE, BUBR1, HVA22D, GlcNAc1pUT1, BETA-VPE, AT1G20967,
AT4G03610, FBP7, AT3G14870, MGL, ATMAP4K ALPHA1, AT1G12160, AT3G01860, AT4G17830, MTHSC70-2, AT2G37310, AT2G42290, AT5G02450, AT5G66060, AT4G12290, AT1G23390, AT5G57890, AT1G71180, AT3G61010, AT4G34412, WRKY15, AT1G77830, PRF3, HKT1, AT5G06750, GDU6,
CSI1, HVA22K, AT5G51830, AT3G50845, AT5G35100, AT4G10270, AT2G43150, AT1G52630, AT5G17070, AT2G22590, AT1G03350, DRH1, CLPC1, AT5G48050, AT3G02645, AT5G08780, AT2G10950, AT4G13440, LTP2, AT5G08770, AT3G06142, AT3G14480, NHD1, AT3G14890, AT3G15240,
AT2G14070, AT4G22290, AT1G55365, DPA4, TT5, AT2G39100, AT2G43870, PEX19-2, AT3G50850, GTE7, BSK7, LOS4, AT5G10130, AT1G05136, NP3, AT1G78070, AT1G14680, AT4G18593, AT3G60980, ABCB1, ABR1, AT1G79660, AT3G26130, AT1G11380, AT5G21970,
AT2G42170, KEA1, AT5G45920, NDF5, AT5G25640, AT2G41760, AT2G42300, AT1G62333, FAD6, AT5G20225, UVI4, AT1G27700, AT3G19630, AT4G09649, AT2G47830, AT2G35744, AT4G16970, AT4G38410, AT5G15940, AT5G24340, ORC1B, CNGC10, AT1G62490, AT3G01430, AT3G10930,
PDIL1-5, AT1G36150, AT2G41231, AT5G17460, LSH4, AT1G53060, AT3G15520, AT4G38401, AT1G13780, CYP72A7, AT1G72530, EML3, AT5G12000, AT1G77840, AT1G04670, AT5G25750, PDV1, AT5G38670, AT5G02640, AT4G22580, MRLK, MES1, CP31B, AT4G14695, AT3G24600,
cpHsc70-1, AT3G02640, DDB2, AT5G52355, PWP2, GSTU6, MRPL11, AT3G48460, RALFL25, BSK9, AT1G11220, ATCHR12, AT4G01400, CHR1, AT1G05140, AT2G47850, LRS1, AT4G11745, NFU4, EIF2, AT2G08986, LEA7, AT2G30840, AT5G42210, GulLO1,
KRP2, AT4G25030, AT5G03030, LINC2, AT2G36895, AT4G25845, AT3G46630, ARSK1, SUVR4, AT1G23300, BIOF, MES5, AT4G23820, GAMMA-TIP, APC7, GALS1, AT5G62200, AT2G42560, EXPA9, AT2G19410, AT3G14820, ZF3, ABCE2, AT5G27370, PREP2,
AT3G01850, U49.1, AT2G03490, PAO5, AT4G22380, XTH24, AT3G15251, AT2G33550, AT4G14096, SARA1A, TET2, AT2G36320, AT1G61980, AT1G60380, AT2G37810, EXLA3, AT3G21790, AT5G27980, AT5G49920, AT5G04160, AT3G26110, DABB1, AT5G09430, AT1G19960, AT4G12640,
COL4, MGT4, AT5G04610, RAS1, AT1G51410, CAK4, AT2G21187, AIRP2, CLC-D, AT4G01925, AT2G13660, AT3G04650, AT1G07728, WRKY59, SNRK2.5, AT2G37320, AT3G60286, AT1G15825, ALMT9, AT1G65070, NAKR1, AT3G07120, AT5G16010, AT3G16680, AT2G34580,
ROF1, SLK1, AT3G10439, MEE44, UDG4, AT3G08670, AT2G21045, POM1, AT2G34100, AT4G30910, AT1G01471, AT5G59616, PRF5, AT1G25400, AT5G06755, AT2G43580, AT3G50925, AT1G49380, AT2G01680, GolS2, AT3G14380, AT4G27020, QUA1, AT1G49015, PGM,
GLC, AT4G18580, AT1G11230, AT5G61290, AT5G13760, AT3G29300, AT1G24160, AT2G01740, MAX2, LBD11, PLA2-ALPHA, OLEO2, BGLU10, SGT1B, AT1G02410, AT1G09280, AT1G76880, FADA, ALG12, PORB, AXS2, AT5G25080, AT4G34415, GTB1, RAD23B,
AT3G50140, ABCG12, AT5G41500, ATZW10, AT3G05130, AT3G49230, WRKY46, AT1G78280, MC4, PGPS2, RWA2, PyrD, AT3G49950, PCL1, MAML-4, AT4G23520, ATB' GAMMA, RALF23, AT3G19430, AT2G42270, AT5G06865, Lhca6, PDF1.5, GATA11, AKRP,
AT5G60990, TUA3, AT4G14280, AT1G71490, AT2G36130, RPL3B, AT4G10030, AT2G34585, AT2G04090, AT5G15820, AT3G13740, CRF7, AT2G25760, MAF1, AT3G03920, AT1G72430, AT5G67455, ATRER1C1, ABCG31, SNRK2.1, ERD14, AT3G03870, UPL2, AT4G23840, AT2G18190,
AT2G42320, AT4G27790, AT4G27720, NIA1, AT4G00610, AT2G35747, DRT102, AT2G42520, AT5G64430, AT5G14680, UGT88A1, LHCB6, MIR840, AT2G46120, AT1G78530, LPA66, AT1G35500, AT2G30560, AT4G37895, AT3G57570, AT3G44140, PERK14, RACK1B_AT, AT4G09560, AT3G14220,
AT1G07901, AT1G13610, AT5G61412, PLA-I{beta]2, AT3G56020, PAPS3, AT1G25460, AT1G67570, AT1G77770, SOL1, AT1G51370, ATH9, CNGC18, AT1G78040, AT1G10980, MORF6, AT2G01020, AT2G47690, AT4G24090, MUR3, GIK, AT4G31010, AT5G13030, AT3G27025, Cand6,
CRK26, AT3G26510, AT1G60840, RHA3B, emb1644, AT3G45040, AT5G11980, U2AF35B, AT3G25060, AT2G04190, AT5G03100, CRR21, AT1G77680, EXL4, emb2444, AT2G27505, APC3, AT1G32650, AT2G33830, AT3G21460, RCD1, AT1G32020, AT4G11270, AT5G54210, AT3G09750,
AT3G15780, U2.5, AT4G32390, AT5G25070, AT4G13130, AT3G60730, TRP1, AT3G26930, TBL2, CLUB, PGL34, AT5G61710, AT3G26115, AT2G39710, AT1G61620, AT1G65080, AT3G42148, AT1G02270, ATL43, TIC110, GSTT2, AT4G26980, AT1G30800, AT5G20110, PP2-A13,
AT1G75000, AT3G16530, AT2G32340, AT3G60647, GLOX1, AT2G01023, AT1G19400, ACR7, AT2G21130, AT1G29041, AT1G05860, AT1G17350, LTO1, AT5G40600, BS14A, AT1G67280, NG1, JAZ3, AT1G13370, AT3G44850, AT3G10060, AT3G42150, AT5G46600, AT5G10340, AT1G75870,
TAF13, LTI78, NATA1, APE1, ROC3, MYB12, AT5G57370, AT3G48550, EXLA2, AT1G73320, AT3G10440, BGLU9, AT3G45490, AT4G14090, AT3G46570, bZIP70, GH9B8, AT5G15581, AT1G61920, AT3G42660, cPT4, EXPA21, SEC15A, CAND1, MED22B,
AT1G11930, TRX-M4, AT1G34580, AT5G18180, AT5G46874, HKL3, AT1G01810, MEB1, AT1G27210, AT3G45965, PBC2, AT3G19200, AT3G44400, PLP3a, AT2G35750, ABCG5, IQD25, LEA14, AT5G22180, 4CL8, AT5G59130, Tic20-II, MAGO, AT2G27090, EMB2730,
PDIL5-1, AT3G07870, AT2G37370, AT1G29470, GolS3, AT3G58210, AT1G52680, ATXR6, CXE12, AT1G35420, AT1G11390, AT5G59840, AT3G53100, AT1G15830, AFH1, AT3G09440, AT4G38810, DGR2, SYP21, AT3G20390, AT5G10290, AT3G11590, AT2G21180, AT4G27852, AT5G07340,
AT2G39600, PRA1.E, LSU3, UBP7, OLEO4, AT3G21945, AT3G17080, AT1G61780, ADA2A, AT4G38820, TOR, AT1G61400, AGO3, NOP56, AT1G44125, UCC3, AT1G01570, RPE, AT2G07687, AT1G12150, NAGS1, AT2G01021, AT2G40233, TOP3A, ROPGEF11,
AT1G04930, AT1G19980, AT5G53260, AT3G28430, AT4G11730, AT3G28330, OMR1, EMB2753, AT2G05812, AT3G17640, AT4G16980, AT5G62730, AT1G76960, WRKY38, AT5G07572, AT2G21220, AT4G25930, AT3G50860, AT5G02615, AT3G23660, EXLA1, NEET, AT5G66840, AT1G53530, AT2G47680,
RSR4, RCAR1, AT5G16100, NTRC, MT2A, AT2G35765, AT3G54510, AT5G22070, AT2G37820, AT2G01010, SAG21, AT5G49800, AT1G71500, AT4G18940, AT1G02710, PYM, ACBP4, AT1G45010, AT5G10980, PAD2, AT1G12130, IAR4, AT3G17675, AT1G62301, AT5G58100,
AT3G45050, MIR166d, AT5G25960, AT2G37200, AT5G02610, DEP, AT3G60650, ABCG32, AT1G01990, AT3G29240, AT1G55950, TRM5, RBL3, AT3G61300, AT4G14100, AT3G04890, RGF6, AT1G04945, AT3G25805, GH9B18, AT2G43871, RLK902, SE, SVL4, AT4G15460,
ZIP5, PYL7, AT5G35450, HYR1, AT1G11850, EMB976, AT5G60460, AT3G22121, AT2G47844, AT3G07115, AT3G19920, AT1G30250, ABCI19, AT1G22830, AT1G74545, AT1G32290, NF-YA10, AT4G02820, AT1G01350, NPX1, PEX3, TROL, AT3G11450, AT1G75860, ILP1,
AT1G05730, AT3G60897, AT1G45248, AT2G27630, UCH1, AT4G01410, AT1G02405, AT2G41225, AT3G06040, AT3G60290, AT4G38560, Tic20-I, AT4G01270, AT1G19970, AT5G02960, YUC1, AT1G66235, CYP96A5, AT5G42570, EMB2795, RACK1C_AT
